Organism: Mus musculus
Source: Alliance of Genome Resources disease annotations
Evidence codes: IEA electronic annotation

Associated genes (1):
- Rp9: implicated via orthology, IEA based on RP9 (Hsa)

Disease: retinitis pigmentosa 9
A retinitis pigmentosa that has material basis in mutation in the RP9 gene on chromosome 7p14.
Identifier: DOID:0110387
Synonyms: RP9; RP9-RELATED CONDITION
Parent terms: is a autosomal dominant disease; is a retinitis pigmentosa
